neural fold bending (GO:0021503)
Homo sapiens, miEAA, GO Annotations indirect mature

microRNAs (113):
- hsa-miR-4251
- hsa-let-7f-1-3p
- hsa-miR-6735-5p
- hsa-miR-1296-5p
- hsa-miR-4257
- hsa-miR-6721-5p
- hsa-miR-3160-3p
- hsa-miR-4644
- hsa-miR-7-5p
- hsa-miR-3190-3p
- hsa-miR-595
- hsa-miR-6879-5p
- hsa-miR-3166
- hsa-miR-6134
- hsa-miR-155-5p
- hsa-miR-4491
- hsa-miR-6780a-3p
- hsa-miR-424-5p
- hsa-miR-204-3p
- hsa-let-7e-5p
- hsa-miR-15b-5p
- hsa-miR-3619-5p
- hsa-miR-16-5p
- hsa-miR-4636
- hsa-miR-6856-5p
- hsa-miR-3151-5p
- hsa-miR-8085
- hsa-miR-4487
- hsa-miR-6828-5p
- hsa-miR-4722-5p
- hsa-miR-491-5p
- hsa-miR-4666a-3p
- hsa-miR-186-5p
- hsa-miR-6894-5p
- hsa-miR-486-3p
- hsa-miR-1305
- hsa-miR-3138
- hsa-miR-4428
- hsa-miR-211-3p
- hsa-miR-4306
- hsa-miR-2355-5p
- hsa-miR-1264
- hsa-miR-6857-5p
- hsa-miR-924
- hsa-miR-4436b-3p
- hsa-miR-6881-3p
- hsa-miR-6847-5p
- hsa-miR-761
- hsa-miR-627-5p
- hsa-miR-1199-5p
- hsa-miR-615-3p
- hsa-miR-214-3p
- hsa-miR-3616-3p
- hsa-miR-4711-5p
- hsa-miR-1253
- hsa-miR-3944-5p
- hsa-miR-937-5p
- hsa-miR-765
- hsa-miR-93-5p
- hsa-miR-4657
- hsa-let-7b-3p
- hsa-miR-143-5p
- hsa-miR-7160-3p
- hsa-miR-4468
- hsa-miR-7154-3p
- hsa-miR-6770-5p
- hsa-miR-516b-5p
- hsa-miR-185-5p
- hsa-miR-648
- hsa-miR-2467-3p
- hsa-miR-6838-5p
- hsa-miR-6751-3p
- hsa-miR-296-5p
- hsa-miR-6165
- hsa-miR-381-3p
- hsa-miR-195-5p
- hsa-let-7a-3p
- hsa-miR-92a-2-5p
- hsa-miR-4512
- hsa-miR-627-3p
- hsa-miR-300
- hsa-miR-4646-5p
- hsa-miR-873-5p
- hsa-miR-7849-3p
- hsa-miR-7845-5p
- hsa-miR-518c-5p
- hsa-miR-8081
- hsa-miR-7111-3p
- hsa-miR-6077
- hsa-miR-6508-5p
- hsa-miR-4632-5p
- hsa-miR-526b-5p
- hsa-miR-15a-5p
- hsa-miR-5196-5p
- hsa-miR-558
- hsa-miR-766-5p
- hsa-miR-4520-3p
- hsa-miR-4747-5p
- hsa-miR-7843-5p
- hsa-miR-4764-5p
- hsa-miR-4303
- hsa-miR-4450
- hsa-miR-98-3p
- hsa-miR-6081
- hsa-miR-6758-5p
- hsa-miR-4800-5p
- hsa-miR-1286
- hsa-miR-122-5p
- hsa-miR-6895-5p
- hsa-miR-8071
- hsa-miR-8067
- hsa-miR-497-5p
- hsa-miR-103a-3p
